Organism: Homo sapiens
Source: Enrichr library Virus-Host PPI P-HIPSTer 2020
Set type: human proteins that interact, or are predicted to interact, with a virus or viral protein
Resource: http://phipster.org/

Genes (35):
ATM BRCA1 CDK2 CTNNB1 ELAVL1 ESR1 FN1 GRB2 MDM2 NPM1 RAD23B RB1 RBL1 RBL2 SFN SIRT1 SQSTM1 SRC STAT1 STAT3 SUMO1 TAP2 TERF2 TK1 TRIB3
TRIM28 UBC VCAM1 VCP YWHAB YWHAE YWHAG YWHAH YWHAQ YWHAZ

Gene set: Human papillomavirus 113 E1 protein (gene: E1)
